Organism: Homo sapiens
Source: miEAA, NPInter mature

microRNAs (1):
hsa-miR-106a-3p

microRNA set: RP11-88G17.2
